Organism: Homo sapiens
Source: Harmonizome dataset CCLE Cell Line Proteomics
Set type: cell line
Association: gene-cell line associations by differential expression of genes across cell lines
Measurement: protein expression by mass spectrometry

Genes (338):
SLC4A7, WFS1, TMEM9B, LXN, ATR, ARL6IP4, CAMK1D, SENP6, CNOT6, PRMT3, PTEN, CCDC106, REEP4, THBD, CBS, OARD1, CMTR1, CCDC43, TMEM167A, CRADD, MAPK7, CXXC1, SCAF11, VLDLR, ING4,
AHCYL1, TAOK3, OTX2, CEP164, PLEKHA3, FAHD2A, STMN2, ARL1, GBP3, GRAMD1C, HDAC3, TBC1D13, ID1, TGM3, AMMECR1, RPS4X, INTS8, WASL, MCTP2, PLA2G15, STK38L, SEPTIN4, SEC31A, RNPS1, ARHGEF10,
DYSF, U2SURP, MRPS11, PSEN2, SMC3, EPB41L4B, PRKCQ, SNX33, ZBTB1, SNAP25, POMT1, TUB, TNC, MID1, OAF, MCUB, HIKESHI, EXT2, VRK3, DYNC1I2, SF3B1, AXL, WRN, FRA10AC1, DNPEP,
MAPK14, BPTF, CNOT1, PFAS, CNOT9, MICAL2, CWC22, ATL2, FAM234A, MTRR, TMEM167B, SMC4, TM2D3, RPL26, CAPS, CENPF, SUV39H1, SAP30L, RPL18, ACOX3, PSMB5, NAA40, DYNLL1, PAAF1, RAD50,
HLA-DRB1, UBL3, CPNE3, BGN, LSM2, MPLKIP, DPEP1, ATXN7L3, CALD1, LARP4, CASP8, CWC27, UGCG, PLD1, BAIAP2, STX7, BLOC1S6, RPS14, FYCO1, DGKE, RPL31, PIMREG, CBX2, MARF1, NSA2,
DNTTIP1, UQCC1, PDLIM5, ANKK1, SLC11A2, SBF2, PABPC1L, CDS2, DOCK4, MAK16, AP2S1, CCDC22, DNMT1, STRIP1, WWOX, PDZD11, KIF2A, PPP1R9B, NEGR1, MED19, HSPB8, HSPG2, PMM2, SLC39A1, UBE2Q1,
CYP4F11, KIF3C, RABAC1, RTEL1, CKAP4, HLA-C, WARS1, THOP1, BUB3, METAP1, BRIX1, DXO, RPS7, YBX3, ZMAT5, MCM5, MYO5B, IGFN1, PIGQ, RRAS, PIBF1, FCSK, PNMA5, VMA21, STRN3,
PIP4K2A, IVL, ALDH6A1, GPT2, SMARCC2, RBM34, MLKL, TRIM24, GOT2, SFT2D3, DDB1, DCLK2, ARL14EP, AGO3, SYNJ2, TMEM106B, CD81, NEFH, PUM2, KDM5A, RPTOR, TMCO1, RASA1, APOBR, MAP2K1,
PRKACA, BTF3, LIN9, PRP4K, SIX4, DHX15, SERPINB9, TIFA, RNF157, COX4I1, DNAH3, TSNAX, DIAPH3, NDUFB10, GRB10, RTN1, ZBTB35, DNAL4, TWNK, COL4A5, OGFOD2, CARMIL2, TMEM45B, THADA, AP5M1,
ENAH, HMMR, ADPRS, AKAP12, SPRED1, EWSR1, AARSD1, RAB9B, CTCF, TBC1D22A, LONP1, MOB4, SLC25A33, ATM, MTPAP, ZW10, HERC4, NOP53, FAM3A, CCN1, PDCD10, GOLGA2, BPNT2, CUL5, APEH,
PPFIA1, PAPSS1, TSFM, RAPGEF1, IL13RA1, MLH1, GLYR1, GARRE1, SLC7A2, ESYT2, RYBP, CYC1, CLEC11A, TBC1D2, NPTN, MCM3, SMPD4, ATG13, MAPRE3, DYNC1LI2, CALCOCO1, DNAJC10, KYAT1, PCYT1A, CDK1,
DDIT3, RAB34, PRDM15, CCDC59, TSPO, MIX23, LRRC8E, HNMT, AMIGO2, RALB, GPN1, SCAMP2, PPP2R5E, TBC1D20, HSPBP1, POLM, PLPP1, OTUD7A, HLA-A, RING1, PDK2, MRPL49, TGM2, TK1, ARFGAP3,
PPAN, TSLIG3B, ITIH4, EMC6, UBFD1, TCAF2, WDR7, CHFR, ARLN, WIPI2, ZDHHC18, VARS1, C1orf226, NACA, PTPMT1, ADCY6, EEF1G, BORCS6, TOR1AIP2, CENPB, GSTZ1, ZEB2, FNBP1, HLA-DPA1, CNOT3,
BTN3A2, MRPS5, SERPINB2, SET, KRT6A, SMC5, DCBLD2, PPM1E, PPIL2, HADHB, TRAF4, NOB1, UTP6

Gene list: IM95_STOMACH
Stomach Adenocarcinoma cell line (Cancer Cell Line Encyclopedia)
Link: https://depmap.org/portal/cell_line/IM95_STOMACH
